microRNA set: cellular response to alkaline pH (GO:0071469)
Species: Homo sapiens
Database: miEAA, GO Annotations indirect mature

microRNAs (1):
- hsa-miR-335-5p
